# KLF9 (KLF transcription factor 9) (part 4 of 4)

Organism: Homo sapiens
Source: TFLink, small- and large-scale evidence

Targets, continued:
SLC16A3, SLC16A5, SLC16A6, SLC16A7, SLC16A8, SLC17A2, SLC17A5, SLC17A6, SLC17A7, SLC17A9, SLC18B1, SLC19A1, SLC19A2, SLC19A3, SLC1A1, SLC1A2, SLC1A3, SLC1A4, SLC1A5, SLC1A7, SLC20A1, SLC20A2, SLC22A15, SLC22A23, SLC22A31,
SLC22A4, SLC22A5, SLC23A2, SLC24A1, SLC25A1, SLC25A10, SLC25A11, SLC25A12, SLC25A13, SLC25A14, SLC25A15, SLC25A16, SLC25A17, SLC25A18, SLC25A19, SLC25A2, SLC25A20, SLC25A22, SLC25A23, SLC25A24, SLC25A25, SLC25A26, SLC25A27, SLC25A28, SLC25A29,
SLC25A3, SLC25A30, SLC25A32, SLC25A33, SLC25A34, SLC25A35, SLC25A36, SLC25A37, SLC25A38, SLC25A39, SLC25A4, SLC25A40, SLC25A42, SLC25A43, SLC25A44, SLC25A45, SLC25A5, SLC25A51, SLC25A53, SLC25A6, SLC26A11, SLC26A2, SLC26A6, SLC26A7, SLC27A1,
SLC27A2, SLC27A3, SLC27A4, SLC27A5, SLC28A3, SLC29A1, SLC29A2, SLC29A3, SLC29A4, SLC2A1, SLC2A10, SLC2A13, SLC2A14, SLC2A3, SLC2A4, SLC2A4RG, SLC2A6, SLC2A8, SLC30A1, SLC30A10, SLC30A3, SLC30A4, SLC30A5, SLC30A6, SLC30A7,
SLC30A9, SLC31A1, SLC31A2, SLC33A1, SLC33A2, SLC35A1, SLC35A2, SLC35A3, SLC35A4, SLC35A5, SLC35B1, SLC35B2, SLC35B3, SLC35B4, SLC35C1, SLC35D1, SLC35D2, SLC35D3, SLC35D4, SLC35E1, SLC35E2A, SLC35E2B, SLC35E3, SLC35E4, SLC35F1,
SLC35F2, SLC35F4, SLC35F5, SLC35F6, SLC35G1, SLC35G2, SLC35G6, SLC35H1, SLC36A1, SLC36A2, SLC36A4, SLC37A1, SLC37A2, SLC37A3, SLC38A1, SLC38A10, SLC38A12, SLC38A2, SLC38A3, SLC38A4, SLC38A5, SLC38A6, SLC38A8, SLC38A9, SLC39A1,
SLC39A11, SLC39A13, SLC39A14, SLC39A3, SLC39A4, SLC39A5, SLC39A6, SLC39A7, SLC39A8, SLC39A9, SLC3A2, SLC41A1, SLC41A2, SLC41A3, SLC43A1, SLC43A2, SLC44A1, SLC44A2, SLC44A3, SLC44A4, SLC45A3, SLC45A4, SLC46A1, SLC46A3, SLC47A2,
SLC48A1, SLC49A4, SLC4A11, SLC4A1AP, SLC4A2, SLC4A3, SLC4A4, SLC4A5, SLC4A7, SLC4A8, SLC50A1, SLC51B, SLC52A2, SLC52A3, SLC5A2, SLC5A3, SLC5A6, SLC60A2, SLC61A1, SLC66A1, SLC66A2, SLC66A3, SLC67A1, SLC67A1-AS, SLC67A2,
SLC68A1, SLC6A1, SLC6A12, SLC6A15, SLC6A17, SLC6A4, SLC6A6, SLC6A8, SLC6A9, SLC71A1, SLC71A2, SLC71A3P, SLC75A1, SLC7A1, SLC7A10, SLC7A11, SLC7A2, SLC7A5, SLC7A6, SLC7A6OS, SLC7A7, SLC7A8, SLC8A2, SLC8B1, SLC9A1,
SLC9A2, SLC9A5, SLC9A6, SLC9A7, SLC9A8, SLC9B1, SLC9D1, SLCO2A1, SLCO3A1, SLCO4A1, SLCO4C1, SLCO5A1, SLF2, SLFN11, SLFN12, SLFN13, SLFNL1, SLIRP, SLIT1, SLIT2, SLITRK1, SLITRK2, SLITRK3, SLITRK5, SLK,
SLMAP, SLN, SLPI, SLTM, SLU7, SLX4, SLX4IP, SLX9, SMAD1, SMAD2, SMAD3, SMAD4, SMAD5, SMAD6, SMAD7, SMAD9, SMAGP, SMAP1, SMAP2, SMARCA1, SMARCA2, SMARCA4, SMARCA5, SMARCAD1, SMARCAL1,
SMARCC1, SMARCC2, SMARCD1, SMARCD2, SMARCD3, SMARCE1, SMC1A, SMC2, SMC3, SMC4, SMC5, SMC6, SMCHD1, SMCO4, SMCR8, SMDT1, SMG1, SMG5, SMG6, SMG7, SMG8, SMG9, SMIM1, SMIM10, SMIM10L1,
SMIM10L2A, SMIM10L2B, SMIM12, SMIM13, SMIM14, SMIM15, SMIM19, SMIM20, SMIM22, SMIM26, SMIM29, SMIM30, SMIM36, SMIM43, SMIM5, SMIM7, SMIM8, SMKR1, SMLR1, SMNDC1, SMO, SMOC1, SMOX, SMPD1, SMPD2,
SMPD3, SMPD4, SMPDL3B, SMS, SMTN, SMTNL2, SMU1, SMUG1, SMURF1, SMURF2, SMYD2, SMYD3, SMYD4, SMYD5, SNAI1, SNAI2, SNAI3, SNAP23, SNAP25, SNAP29, SNAP47, SNAP91, SNAPC1, SNAPC2, SNAPC3,
SNAPC4, SNAPC5, SNAPIN, SNCAIP, SNCB, SNCG, SND1, SNED1, SNF8, SNIP1, SNN, SNPH, SNRK, SNRNP200, SNRNP25, SNRNP27, SNRNP40, SNRNP48, SNRNP70, SNRPA, SNRPA1, SNRPB, SNRPB2, SNRPC, SNRPD1,
SNRPD2, SNRPD3, SNRPE, SNRPF, SNRPG, SNRPN, SNTA1, SNTB2, SNTG1, SNU13, SNUPN, SNURF, SNW1, SNX1, SNX10, SNX11, SNX12, SNX13, SNX14, SNX15, SNX16, SNX17, SNX18, SNX19, SNX2,
SNX21, SNX22, SNX24, SNX25, SNX27, SNX29, SNX3, SNX30, SNX31, SNX32, SNX33, SNX4, SNX5, SNX6, SNX7, SNX8, SNX9, SOAT1, SOBP, SOCS1, SOCS2, SOCS3, SOCS4, SOCS5, SOCS6,
SOCS7, SOD1, SOD2, SOD3, SOHLH1, SOHLH2, SON, SORBS1, SORBS3, SORCS2, SORD, SORL1, SORT1, SOS1, SOS2, SOST, SOWAHA, SOWAHB, SOWAHC, SOWAHD, SOX1, SOX11, SOX12, SOX13, SOX15,
SOX18, SOX2, SOX21, SOX3, SOX5, SOX6, SOX7, SOX8, SOX9, SP1, SP2, SP3, SP4, SP5, SP6, SP7, SP8, SP9, SPA17, SPAAR, SPACA5, SPACA6, SPACA9, SPACDR, SPAG1,
SPAG16, SPAG17, SPAG4, SPAG5, SPAG7, SPAG8, SPAG9, SPARC, SPAST, SPATA1, SPATA12, SPATA13, SPATA17, SPATA2, SPATA20, SPATA24, SPATA2L, SPATA33, SPATA4, SPATA6, SPATA6L, SPATA7, SPATC1L, SPATS2, SPATS2L,
SPC24, SPC25, SPCS1, SPCS2, SPCS3, SPDL1, SPDYA, SPECC1, SPECC1L, SPEG, SPEM1, SPEN, SPESP1, SPG11, SPG21, SPG7, SPHK1, SPHK2, SPIB, SPICE1, SPIDR, SPIN1, SPIN2B, SPIN3, SPIN4,
SPINDOC, SPINK2, SPINT1, SPINT2, SPINT3, SPIRE1, SPIRE2, SPMAP2L, SPMIP4, SPMIP5, SPMIP8, SPNS1, SPNS2, SPOCD1, SPOCK2, SPON2, SPOP, SPOPL, SPOUT1, SPPL2A, SPPL2B, SPPL3, SPR, SPRED1, SPRED2,
SPRED3, SPRING, SPRY1, SPRY2, SPRY4, SPRYD3, SPRYD4, SPRYD7, SPSB1, SPSB2, SPSB3, SPSB4, SPTAN1, SPTB, SPTBN1, SPTBN4, SPTBN5, SPTLC1, SPTLC2, SPTSSA, SPTY2D1, SQLE, SQSTM1, SRA1, SRARP,
SRC, SRCAP, SRCIN1, SRD5A1, SREBF1, SREBF2, SREK1IP1, SRF, SRFBP1, SRGAP1, SRGAP2, SRGAP2B, SRGAP2C, SRGAP3, SRI, SRM, SRMS, SRP14, SRP19, SRP54, SRP68, SRP72, SRP9, SRPK1, SRPK2,
SRPK3, SRPRA, SRPRB, SRPX, SRR, SRRD, SRRM1, SRRM2, SRRM3, SRRM5, SRRT, SRSF1, SRSF10, SRSF11, SRSF12, SRSF2, SRSF3, SRSF4, SRSF5, SRSF6, SRSF7, SRSF8, SRSF9, SRXN1, SS18,
SS18L1, SS18L2, SSB, SSBP1, SSBP2, SSBP3, SSBP4, SSC4D, SSC5D, SSH1, SSH2, SSH3, SSMEM1, SSNA1, SSPOP, SSR1, SSR2, SSR3, SSR4, SSRP1, SSTR2, SSTR3, SSTR5, SSU72, SSUH2,
SSX2IP, ST13, ST20, ST3GAL1, ST3GAL2, ST3GAL3, ST3GAL4, ST3GAL5, ST3GAL6, ST6GAL1, ST6GALNAC2, ST6GALNAC3, ST6GALNAC4, ST6GALNAC6, ST7, ST7L, ST8SIA1, ST8SIA4, ST8SIA5, STAC, STAC2, STAG1, STAG2, STAG3, STAM,
STAM2, STAMBP, STAMBPL1, STAP2, STAR, STARD10, STARD13, STARD3, STARD3NL, STARD4, STARD5, STARD6, STARD7, STARD8, STARD9, STAT1, STAT2, STAT3, STAT5A, STAT5B, STAT6, STAU1, STAU2, STC1, STC2,
STEAP1, STEAP1B, STEAP2, STEAP3, STEEP1, STIL, STIM1, STIM2, STIMATE, STIMATE-MUSTN1, STIP1, STK10, STK11, STK11IP, STK16, STK17A, STK17B, STK24, STK25, STK26, STK3, STK32A, STK32B, STK32C, STK35,
STK36, STK38, STK38L, STK4, STK40, STKLD1, STMN1, STMN3, STMND1, STMP1, STN1, STOM, STOML1, STOML2, STON1, STON2, STOX1, STOX2, STPG1, STPG2, STRA6, STRADA, STRADB, STRAP, STRBP,
STRC, STRIP1, STRIP2, STRN, STRN3, STRN4, STT3A, STT3B, STUB1, STUM, STX10, STX11, STX12, STX16, STX16-NPEPL1, STX17, STX18, STX1A, STX1B, STX2, STX3, STX4, STX5, STX6, STX7,
STX8, STXBP1, STXBP2, STXBP3, STXBP4, STXBP5, STXBP5L, STXBP6, STYK1, STYX, STYXL1, SUB1, SUCLA2, SUCLG2, SUCO, SUDS3, SUFU, SUGCT, SUGP1, SUGP2, SUGT1, SULF2, SULT1A1, SULT2B1, SULT4A1,
SULT6B1, SUMF1, SUMF2, SUMO1, SUMO2, SUN1, SUN2, SUOX, SUPT16H, SUPT20H, SUPT3H, SUPT4H1, SUPT5H, SUPT6H, SUPT7L, SUPV3L1, SURF1, SURF2, SURF4, SURF6, SUSD1, SUSD2, SUSD3, SUSD4, SUSD6,
SUV39H2, SUZ12, SV2A, SVBP, SVIL, SVIP, SVOP, SVOPL, SWAP70, SWI5, SWSAP1, SWT1, SYAP1, SYBU, SYCE1L, SYCE2, SYCE3, SYCP2, SYDE1, SYDE2, SYF2, SYK, SYMPK, SYN1, SYN3,
SYNC, SYNCRIP, SYNDIG1L, SYNE1, SYNE2, SYNE3, SYNE4, SYNGAP1, SYNGR1, SYNGR2, SYNGR3, SYNGR4, SYNJ1, SYNJ2, SYNJ2BP, SYNJ2BP-COX16, SYNM, SYNPO, SYNPO2, SYNPO2L, SYNRG, SYP, SYPL1, SYPL2, SYS1,
SYS1-DBNDD2, SYT1, SYT10, SYT11, SYT12, SYT14, SYT17, SYT2, SYT3, SYT4, SYT5, SYT7, SYT8, SYT9, SYTL1, SYTL2, SYTL4, SYTL5, SYVN1, SZRD1, SZT2, TAB1, TAB2, TAB3, TAC3,
TACC1, TACC2, TACC3, TACO1, TADA1, TADA2B, TADA3, TAF1, TAF10, TAF11, TAF12, TAF13, TAF15, TAF1A, TAF1B, TAF1C, TAF1D, TAF2, TAF3, TAF4, TAF4B, TAF5, TAF5L, TAF6, TAF6L,
TAF7, TAF8, TAF9, TAF9B, TAFA2, TAFA3, TAFA5, TAFAZZIN, TAGLN, TAGLN2, TAGLN3, TALDO1, TAMALIN, TAMM41, TANC1, TANGO2, TANGO6, TANK, TAOK1, TAOK2, TAOK3, TAP1, TAP2, TAPBP, TAPBPL,
TAPT1, TARBP1, TARBP2, TARDBP, TARS1, TARS2, TARS3, TAS1R1, TAS2R14, TASOR, TASOR2, TATDN1, TATDN2, TATDN3, TAX1BP1, TAX1BP3, TBC1D1, TBC1D10A, TBC1D10B, TBC1D10C, TBC1D12, TBC1D13, TBC1D14, TBC1D15, TBC1D16,
TBC1D17, TBC1D19, TBC1D2, TBC1D20, TBC1D22A, TBC1D22B, TBC1D23, TBC1D24, TBC1D25, TBC1D2B, TBC1D30, TBC1D31, TBC1D4, TBC1D5, TBC1D7, TBC1D8, TBC1D8B, TBC1D9, TBC1D9B, TBCA, TBCB, TBCC, TBCCD1, TBCD, TBCE,
TBCEL, TBCK, TBK1, TBKBP1, TBL1X, TBL1XR1, TBL2, TBL3, TBP, TBPL1, TBR1, TBX1, TBX2, TBX21, TBX3, TBX6, TBXA2R, TBXAS1, TC2N, TCAF1, TCAF2C, TCAIM, TCAP, TCEA1, TCEA2,
TCEA3, TCEAL4, TCEAL9, TCEANC, TCEANC2, TCERG1, TCF12, TCF19, TCF20, TCF25, TCF3, TCF4, TCF7, TCF7L1, TCF7L2, TCFL5, TCHP, TCIRG1, TCL1B, TCN2, TCOF1, TCP1, TCP11L1, TCP11L2, TCTA,
TCTN1, TCTN2, TCTN3, TDG, TDH, TDP1, TDP2, TDRD3, TDRD6, TDRD7, TDRKH, TDRP, TEAD1, TEAD2, TEAD3, TEAD4, TECPR1, TECPR2, TECR, TECTB, TEDC1, TEDC2, TEF, TEFM, TEKT1,
TEKT2, TEKTIP1, TELO2, TEN1, TENM3, TENM4, TENT4A, TENT4B, TENT5A, TENT5B, TENT5C, TENT5D, TEP1, TEPSIN, TERF1, TERF2, TERF2IP, TERT, TESC, TESK1, TESK2, TESMIN, TET1, TET3, TEX10,
TEX14, TEX19, TEX2, TEX22, TEX26, TEX261, TEX264, TEX30, TEX36, TEX38, TEX53, TEX9, TF, TFAM, TFAP2A, TFAP2C, TFAP4, TFB1M, TFB2M, TFCP2, TFCP2L1, TFDP1, TFDP2, TFE3, TFEB,
TFG, TFIP11, TFPT, TFR2, TFRC, TGDS, TGFA, TGFB1, TGFB1I1, TGFB2, TGFB3, TGFBI, TGFBR1, TGFBR2, TGFBR3, TGFBR3L, TGFBRAP1, TGIF1, TGIF2, TGIF2-RAB5IF, TGM2, TGOLN2, TGS1, THADA, THAP1,
THAP10, THAP11, THAP12, THAP2, THAP3, THAP4, THAP5, THAP6, THAP7, THAP8, THBD, THBS1, THBS3, THBS4, THEM4, THEM6, THEMIS2, THG1L, THNSL1, THNSL2, THOC1, THOC2, THOC5, THOC6, THOC7,
THOP1, THRA, THRAP3, THSD1, THSD4, THSD7A, THSD7B, THSD8, THTPA, THUMPD1, THUMPD2, THUMPD3, THY1, THYN1, TIA1, TIAL1, TIAM1, TIAM2, TICAM1, TICAM2, TICRR, TIGAR, TIGD1, TIGD2, TIGD3,
TIGD4, TIGD5, TIGD6, TIGD7, TIGIT, TIMCC, TIMELESS, TIMM10, TIMM10B, TIMM13, TIMM17A, TIMM17B, TIMM21, TIMM22, TIMM23, TIMM23B, TIMM29, TIMM44, TIMM50, TIMM8A, TIMM9, TIMMDC1, TIMP1, TIMP2, TIMP3,
TINAGL1, TINCR, TINF2, TIPARP, TIPE1, TIPE2, TIPE3, TIPIN, TIPRL, TIRAP, TJAP1, TJP1, TJP2, TJP3, TK1, TK2, TKFC, TKT, TLCD1, TLCD2, TLCD3A, TLCD3B, TLCD4, TLCD4-RWDD3, TLDC2,
TLE1, TLE2, TLE3, TLE4, TLE5, TLE6, TLK1, TLK2, TLL2, TLN1, TLN2, TLNRD1, TLR3, TLR5, TM2D1, TM2D2, TM2D3, TM4SF1, TM4SF4, TM4SF5, TM6SF1, TM6SF2, TM7SF2, TM7SF3, TM9SF1,
TM9SF2, TM9SF3, TM9SF4, TMA16, TMA7, TMBIM1, TMBIM4, TMBIM6, TMC4, TMC6, TMC7, TMC8, TMCC1, TMCC2, TMCC3, TMCO1, TMCO4, TMCO6, TMED1, TMED10, TMED2, TMED3, TMED4, TMED5, TMED7,
TMED9, TMEFF1, TMEM100, TMEM101, TMEM102, TMEM105, TMEM106A, TMEM106B, TMEM106C, TMEM107, TMEM108, TMEM11, TMEM116, TMEM117, TMEM120A, TMEM120B, TMEM121, TMEM121B, TMEM123, TMEM125, TMEM126A, TMEM126B, TMEM127, TMEM128, TMEM129,
TMEM130, TMEM131, TMEM131L, TMEM132A, TMEM132B, TMEM134, TMEM135, TMEM138, TMEM139, TMEM140, TMEM141, TMEM143, TMEM144, TMEM145, TMEM147, TMEM14A, TMEM14B, TMEM14C, TMEM150A, TMEM150C, TMEM151A, TMEM151B, TMEM154, TMEM158, TMEM160,
TMEM161A, TMEM161B, TMEM163, TMEM164, TMEM165, TMEM167A, TMEM167B, TMEM168, TMEM169, TMEM170A, TMEM170B, TMEM175, TMEM177, TMEM178B, TMEM179, TMEM179B, TMEM18, TMEM181, TMEM182, TMEM183A, TMEM184A, TMEM184B, TMEM184C, TMEM185A, TMEM185B,
TMEM186, TMEM187, TMEM191B, TMEM191C, TMEM192, TMEM196, TMEM198, TMEM200A, TMEM200B, TMEM200C, TMEM201, TMEM203, TMEM205, TMEM208, TMEM209, TMEM212, TMEM214, TMEM216, TMEM217, TMEM218, TMEM219, TMEM220, TMEM221, TMEM222, TMEM223,
TMEM229B, TMEM230, TMEM231, TMEM232, TMEM234, TMEM237, TMEM238, TMEM238L, TMEM239, TMEM242, TMEM243, TMEM245, TMEM248, TMEM25, TMEM250, TMEM253, TMEM254, TMEM255A, TMEM255B, TMEM256, TMEM256-PLSCR3, TMEM258, TMEM259, TMEM260, TMEM263,
TMEM265, TMEM266, TMEM267, TMEM268, TMEM33, TMEM35B, TMEM37, TMEM38A, TMEM38B, TMEM39A, TMEM41A, TMEM41B, TMEM42, TMEM43, TMEM44, TMEM45A, TMEM47, TMEM50A, TMEM50B, TMEM51, TMEM52, TMEM53, TMEM54, TMEM59, TMEM59L,
TMEM60, TMEM62, TMEM63A, TMEM63B, TMEM63C, TMEM64, TMEM65, TMEM68, TMEM69, TMEM70, TMEM71, TMEM72, TMEM74, TMEM74B, TMEM79, TMEM80, TMEM82, TMEM86A, TMEM87A, TMEM87B, TMEM8B, TMEM9, TMEM91, TMEM92, TMEM94,
TMEM95, TMEM97, TMEM98, TMEM9B, TMIE, TMLHE, TMOD1, TMOD2, TMPO, TMPPE, TMPRSS13, TMPRSS2, TMPRSS3, TMPRSS4, TMPRSS5, TMPRSS6, TMSB10, TMSB15A, TMSB15B, TMSB4X, TMT1A, TMT1B, TMTC1, TMTC2, TMTC3,
TMTC4, TMUB1, TMUB2, TMX1, TMX2, TMX3, TMX4, TNC, TNFAIP1, TNFAIP2, TNFAIP3, TNFAIP6, TNFAIP8, TNFRSF10A, TNFRSF10B, TNFRSF10C, TNFRSF10D, TNFRSF11A, TNFRSF11B, TNFRSF12A, TNFRSF13C, TNFRSF18, TNFRSF19, TNFRSF1A, TNFRSF1B,
TNFRSF21, TNFRSF4, TNFRSF6B, TNFRSF8, TNFSF10, TNFSF12, TNFSF13, TNFSF18, TNFSF4, TNFSF9, TNIK, TNIP1, TNIP2, TNK1, TNK2, TNKS, TNKS2, TNNC1, TNNC2, TNNI1, TNNI2, TNNI3K, TNNT1, TNNT3, TNP1,
TNPO1, TNPO2, TNPO3, TNRC18, TNRC6A, TNRC6B, TNRC6C, TNS1, TNS2, TNS3, TNXB, TOB1, TOB2, TOE1, TOGARAM1, TOLLIP, TOM1, TOM1L2, TOMM20, TOMM20L, TOMM22, TOMM34, TOMM40, TOMM40L, TOMM5,
TOMM6, TOMM7, TOMM70, TONSL, TOP1, TOP1MT, TOP2A, TOP2B, TOP3A, TOP3B, TOP6BL, TOPBP1, TOPORS, TOR1A, TOR1AIP1, TOR1AIP2, TOR1B, TOR2A, TOR4A, TOX, TOX2, TOX3, TOX4, TP53, TP53BP1,
TP53BP2, TP53I11, TP53I13, TP53I3, TP53INP1, TP53INP2, TP53RK, TP53TG5, TP73, TPBG, TPBGL, TPCN1, TPCN2, TPD52, TPD52L1, TPD52L2, TPGS1, TPGS2, TPH2, TPI1, TPK1, TPM1, TPM2, TPM3, TPM4,
TPMT, TPP1, TPP2, TPPP, TPPP3, TPR, TPRA1, TPRG1L, TPRKB, TPRN, TPST1, TPST2, TPT1, TPX2, TRA2A, TRA2B, TRABD, TRABD2A, TRABD2B, TRAC, TRADD, TRAF2, TRAF3, TRAF4, TRAF5,
TRAF6, TRAF7, TRAFD1, TRAIP, TRAJ56, TRAJ57, TRAK1, TRAK2, TRAM1, TRAM2, TRANK1, TRAP1, TRAPPC1, TRAPPC10, TRAPPC11, TRAPPC12, TRAPPC13, TRAPPC14, TRAPPC2, TRAPPC2B, TRAPPC2L, TRAPPC3, TRAPPC4, TRAPPC5, TRAPPC6A,
TRAPPC6B, TRAPPC8, TRAPPC9, TRAV39, TRBV6-1, TRBV6-2, TRBV6-7, TRBV6-8, TRBV9, TRDJ1, TRDMT1, TRDV3, TRERF1, TREX1, TREX2, TRGV1, TRGV3, TRIAP1, TRIB1, TRIB2, TRIB3, TRIL, TRIM11, TRIM13, TRIM14,
TRIM15, TRIM16L, TRIM2, TRIM21, TRIM24, TRIM25, TRIM26, TRIM27, TRIM28, TRIM29, TRIM3, TRIM32, TRIM33, TRIM34, TRIM35, TRIM36, TRIM37, TRIM38, TRIM39, TRIM4, TRIM41, TRIM44, TRIM45, TRIM46, TRIM47,
TRIM48, TRIM49B, TRIM50, TRIM52, TRIM54, TRIM56, TRIM59, TRIM6, TRIM6-TRIM34, TRIM62, TRIM65, TRIM66, TRIM67, TRIM69, TRIM7, TRIM71, TRIM8, TRIM9, TRIO, TRIOBP, TRIP10, TRIP12, TRIP13, TRIP4, TRIP6,
TRIQK, TRIR, TRIT1, TRMO, TRMT1, TRMT10A, TRMT10B, TRMT10C, TRMT11, TRMT112, TRMT13, TRMT1L, TRMT2A, TRMT2B, TRMT44, TRMT5, TRMT6, TRMT61A, TRMT61B, TRMU, TRNAU1AP, TRNP1, TRNT1, TRO, TROAP,
TRPA1, TRPC1, TRPC3, TRPC4AP, TRPC5, TRPC7, TRPM4, TRPM6, TRPM7, TRPM8, TRPS1, TRPT1, TRPV2, TRPV3, TRPV4, TRRAP, TRUB1, TRUB2, TSACC, TSC1, TSC2, TSC22D1, TSC22D2, TSC22D3, TSC22D4,
TSEN15, TSEN2, TSEN34, TSEN54, TSFM, TSG101, TSGA10, TSHZ1, TSHZ3, TSKU, TSLIG1, TSLIG2, TSLIG3A, TSLIG3B, TSLIG3C, TSLP, TSN, TSNARE1, TSNAX, TSNAX-DISC1, TSNAXIP1, TSPAN1, TSPAN10, TSPAN11, TSPAN12,
TSPAN13, TSPAN14, TSPAN15, TSPAN16, TSPAN17, TSPAN3, TSPAN31, TSPAN33, TSPAN4, TSPAN5, TSPAN7, TSPAN9, TSPO, TSPYL1, TSPYL2, TSR1, TSR2, TSR3, TSSC4, TSSK3, TSSK6, TST, TSTD1, TSTD2, TSTD3P,
TTBK1, TTBK2, TTC12, TTC13, TTC14, TTC16, TTC17, TTC19, TTC21A, TTC21B, TTC23, TTC23L, TTC24, TTC27, TTC28, TTC3, TTC31, TTC32, TTC33, TTC34, TTC38, TTC39A, TTC39B, TTC39C, TTC4,
TTC5, TTC6, TTC7A, TTC7B, TTC8, TTC9, TTC9B, TTC9C, TTF1, TTF2, TTI1, TTI2, TTK, TTL, TTLL1, TTLL10, TTLL11, TTLL12, TTLL13, TTLL3, TTLL4, TTLL5, TTLL6, TTLL7, TTLL9,
TTPA, TTPAL, TTR, TTYH1, TTYH2, TTYH3, TUB, TUBA1A, TUBA1B, TUBA1C, TUBA4A, TUBA4B, TUBB, TUBB2A, TUBB2B, TUBB3, TUBB4B, TUBD1, TUBE1, TUBG1, TUBG2, TUBGCP2, TUBGCP3, TUBGCP4, TUBGCP6,
TUFM, TUFT1, TULP2, TULP3, TULP4, TUSC1, TUSC2, TUSC3, TUT1, TUT4, TUT7, TVP23A, TVP23B, TVP23C, TWF1, TWF2, TWNK, TWSG1, TXLNA, TXLNB, TXLNG, TXN, TXN2, TXNDC11, TXNDC12,
TXNDC15, TXNDC16, TXNDC17, TXNDC5, TXNDC9, TXNIP, TXNL1, TXNL4A, TXNL4B, TXNRD1, TXNRD2, TXNRD3, TYK2, TYMP, TYMS, TYRO3, TYSND1, TYW1, TYW1B, TYW2, TYW3, TYW5, TZMP1, U2AF1L4, U2AF2,
U2SURP, UACA, UAP1, UAP1L1, UBA1, UBA2, UBA3, UBA5, UBA52, UBA6, UBAC1, UBALD1, UBALD2, UBAP1, UBAP2, UBAP2L, UBASH3B, UBB, UBC, UBE2A, UBE2B, UBE2C, UBE2D1, UBE2D2, UBE2D3,
UBE2D4, UBE2E1, UBE2E2, UBE2F, UBE2F-SCLY, UBE2G1, UBE2G2, UBE2H, UBE2I, UBE2J1, UBE2J2, UBE2K, UBE2L3, UBE2L5, UBE2L6, UBE2M, UBE2N, UBE2O, UBE2Q1, UBE2Q2, UBE2R2, UBE2S, UBE2T, UBE2V1, UBE2V2,
UBE2W, UBE2Z, UBE3A, UBE3B, UBE3C, UBE3D, UBE4A, UBE4B, UBFD1, UBIAD1, UBL3, UBL4A, UBL5, UBL7, UBN1, UBN2, UBOX5, UBP1, UBQLN2, UBQLN4, UBR1, UBR2, UBR3, UBR4, UBR5,
UBR7, UBTD1, UBTD2, UBTF, UBXN1, UBXN2A, UBXN2B, UBXN4, UBXN6, UBXN7, UBXN8, UCHL3, UCHL5, UCK1, UCK2, UCKL1, UCN, UCN2, UCP1, UCP2, UEVLD, UFD1, UFL1, UFM1, UFSP1,
UFSP2, UGCG, UGDH, UGGT1, UGGT2, UGP2, UGT8, UHMK1, UHRF1, UHRF2, UIMC1, ULBP1, ULBP2, ULBP3, ULK1, ULK2, ULK3, ULK4, UMAD1, UMPS, UNC119, UNC119B, UNC13A, UNC13B, UNC13D,
UNC45A, UNC50, UNC5A, UNC5B, UNC79, UNC80, UNC93B1, UNG, UNK, UNKL, UPF1, UPF2, UPF3A, UPF3B, UPK2, UPK3A, UPK3BL1, UPP1, UPP2, UPRT, UQCC1, UQCC3, UQCC4, UQCC5, UQCC6,
UQCR10, UQCR11, UQCRB, UQCRC2, UQCRH, UQCRQ, URB1, URB2, URGCP, URGCP-MRPS24, URI1, URM1, UROD, UROS, USB1, USE1, USF1, USF2, USF3, USH1C, USH1G, USHBP1, USO1, USP1, USP10,
USP11, USP12, USP13, USP14, USP15, USP16, USP18, USP19, USP2, USP20, USP21, USP22, USP24, USP25, USP27X, USP28, USP3, USP30, USP31, USP32, USP33, USP34, USP35, USP36, USP37,
USP38, USP39, USP4, USP40, USP42, USP43, USP45, USP46, USP47, USP48, USP49, USP5, USP51, USP53, USP54, USP6NL, USP8, USP9X, USPL1, UST, UTP11, UTP14A, UTP15, UTP18, UTP20,
UTP23, UTP25, UTP3, UTP4, UTP6, UTRN, UTS2B, UTY, UVRAG, UVSSA, UXS1, UXT, VAC14, VAMP1, VAMP2, VAMP3, VAMP4, VAMP5, VAMP8, VANGL1, VANGL2, VAPA, VAPB, VARS1, VARS2,
VASH1, VASH2, VASN, VASP, VAT1, VAV2, VAV3, VAX2, VCAN, VCF1, VCF2, VCL, VCP, VCPIP1, VCPKMT, VDAC1, VDAC2, VDR, VEGFA, VEGFB, VEGFC, VEPH1, VEZF1, VEZT, VGF,
VGLL2, VGLL3, VGLL4, VILL, VIM, VIPAS39, VIPR1, VIPR2, VIRMA, VKORC1, VKORC1L1, VLDLR, VMA12, VMA21, VMA22, VMAC, VMP1, VNN3P, VOPP1, VPS11, VPS13A, VPS13B, VPS13C, VPS13D, VPS16,
VPS18, VPS25, VPS26A, VPS26B, VPS26C, VPS28, VPS29, VPS33A, VPS33B, VPS35, VPS35L, VPS36, VPS37A, VPS37B, VPS37C, VPS37D, VPS39, VPS41, VPS45, VPS4A, VPS4B, VPS50, VPS51, VPS52, VPS53,
VPS54, VPS72, VPS8, VPS9D1, VRK1, VRK2, VRK3, VRTN, VSIG10, VSIG10L, VSIR, VSTM2A, VSTM2L, VSTM4, VTA1, VTI1A, VTI1B, VTN, VWA1, VWA3B, VWA5A, VWA5B2, VWA7, VWA8, VWC2,
VWC2L, VWCE, VWDE, VXN, WAC, WAPL, WARS1, WARS2, WAS, WASF1, WASF2, WASF3, WASHC2A, WASHC2C, WASHC3, WASHC4, WASHC5, WASL, WBP1, WBP1L, WBP2, WBP4, WDCP, WDFY1, WDFY2,
WDFY3, WDHD1, WDPCP, WDR1, WDR11, WDR12, WDR13, WDR17, WDR18, WDR19, WDR20, WDR24, WDR25, WDR27, WDR3, WDR31, WDR35, WDR36, WDR37, WDR38, WDR4, WDR41, WDR43, WDR44, WDR45,
WDR45B, WDR46, WDR47, WDR48, WDR5, WDR53, WDR54, WDR55, WDR59, WDR5B, WDR6, WDR62, WDR7, WDR70, WDR73, WDR74, WDR75, WDR76, WDR77, WDR81, WDR82, WDR83, WDR83OS, WDR86, WDR87,
WDR89, WDR90, WDR91, WDR93, WDR97, WDSUB1, WDTC1, WEE1, WFDC1, WFDC2, WFDC3, WFDC5, WFIKKN1, WFS1, WHAMM, WHR1, WHRN, WIF1, WIPF1, WIPF2, WIPF3, WIPI1, WIPI2, WIZ, WLS,
WNK1, WNK2, WNK3, WNK4, WNT1, WNT10A, WNT10B, WNT11, WNT2, WNT2B, WNT5B, WNT6, WNT7A, WNT7B, WNT9A, WRAP53, WRAP73, WRN, WRNIP1, WSB1, WSB2, WSCD1, WT1, WTAP, WTIP,
WWC1, WWC2, WWC3, WWOX, WWP1, WWP2, WWTR1, XAB2, XBP1, XIAP, XK, XKR4, XKR6, XKR9, XKRX, XPA, XPC, XPNPEP1, XPNPEP3, XPO1, XPO5, XPO6, XPO7, XPOT, XPR1,
XRCC1, XRCC2, XRCC3, XRCC4, XRCC5, XRCC6, XRN1, XRN2, XRRA1, XTBD1, XXYLT1, XYLB, XYLT1, XYLT2, YAE1, YAF2, YAP1, YARS1, YARS2, YBEY, YBX1, YBX2, YBX3, YDJC, YEATS2,
YES1, YIF1A, YIF1B, YIPF1, YIPF2, YIPF3, YIPF4, YIPF5, YIPF6, YIPF7, YJU2, YJU2B, YKT6, YLPM1, YME1L1, YOD1, YPEL1, YPEL2, YPEL3, YPEL4, YPEL5, YRDC, YTHDC1, YTHDC2, YTHDF1,
YTHDF2, YTHDF3, YWHAB, YWHAE, YWHAG, YWHAH, YWHAQ, YWHAZ, YY1, YY1AP1, ZAR1L, ZBED11, ZBED3, ZBED4, ZBED6, ZBED8, ZBED8L, ZBTB1, ZBTB10, ZBTB11, ZBTB12, ZBTB14, ZBTB16, ZBTB18, ZBTB2,
ZBTB20, ZBTB21, ZBTB22, ZBTB24, ZBTB25, ZBTB26, ZBTB3, ZBTB32, ZBTB33, ZBTB34, ZBTB35, ZBTB37, ZBTB38, ZBTB39, ZBTB4, ZBTB40, ZBTB41, ZBTB42, ZBTB43, ZBTB44, ZBTB45, ZBTB46, ZBTB48, ZBTB49, ZBTB5,
ZBTB6, ZBTB7A, ZBTB7B, ZBTB8A, ZBTB8B, ZBTB9, ZC2HC1A, ZC2HC1C, ZC3H10, ZC3H11A, ZC3H11D, ZC3H12A, ZC3H12C, ZC3H12D, ZC3H13, ZC3H14, ZC3H18, ZC3H3, ZC3H4, ZC3H6, ZC3H7A, ZC3H7B, ZC3H8, ZC3HAV1, ZC3HAV1L,
ZC3HC1, ZC4H2, ZCCHC10, ZCCHC12, ZCCHC14, ZCCHC17, ZCCHC2, ZCCHC24, ZCCHC4, ZCCHC7, ZCCHC8, ZCCHC9, ZCRB1, ZCWPW1, ZCWPW2, ZDBF2, ZDHHC1, ZDHHC12, ZDHHC13, ZDHHC14, ZDHHC15, ZDHHC16, ZDHHC17, ZDHHC18, ZDHHC2,
ZDHHC20, ZDHHC23, ZDHHC24, ZDHHC3, ZDHHC4, ZDHHC5, ZDHHC6, ZDHHC7, ZDHHC8, ZDHHC9, ZEB1, ZEB2, ZER1, ZFAND1, ZFAND2A, ZFAND2B, ZFAND3, ZFAND4, ZFAND5, ZFAND6, ZFAT, ZFC3H1, ZFHX2, ZFHX4, ZFP1,
ZFP14, ZFP28, ZFP30, ZFP36, ZFP36L1, ZFP36L2, ZFP37, ZFP41, ZFP62, ZFP64, ZFP69, ZFP69B, ZFP82, ZFP90, ZFP91, ZFP91-CNTF, ZFPL1, ZFPM1, ZFPM2, ZFR, ZFR2, ZFTA, ZFTRAF1, ZFX, ZFYVE1,
ZFYVE16, ZFYVE19, ZFYVE21, ZFYVE26, ZFYVE27, ZFYVE28, ZFYVE9, ZG16B, ZGPAT, ZGRF1, ZHX1, ZHX1-C8orf76, ZHX2, ZHX3, ZIC1, ZIC2, ZIC4, ZIK1, ZIM2, ZKSCAN1, ZKSCAN2, ZKSCAN3, ZKSCAN4, ZKSCAN5, ZKSCAN7,
ZKSCAN8, ZMAT1, ZMAT2, ZMAT3, ZMAT5, ZMIZ1, ZMIZ2, ZMPSTE24, ZMYM1, ZMYM2, ZMYM3, ZMYM4, ZMYM5, ZMYM6, ZMYND10, ZMYND11, ZMYND12, ZMYND15, ZMYND19, ZMYND8, ZNF10, ZNF101, ZNF106, ZNF112, ZNF117,
ZNF12, ZNF121, ZNF132, ZNF133, ZNF134, ZNF135, ZNF138, ZNF14, ZNF140, ZNF142, ZNF143, ZNF146, ZNF148, ZNF16, ZNF160, ZNF165, ZNF169, ZNF17, ZNF174, ZNF175, ZNF177, ZNF18, ZNF180, ZNF181, ZNF182,
ZNF184, ZNF185, ZNF189, ZNF19, ZNF195, ZNF197, ZNF2, ZNF20, ZNF200, ZNF202, ZNF205, ZNF207, ZNF211, ZNF212, ZNF213, ZNF214, ZNF217, ZNF219, ZNF22, ZNF221, ZNF222, ZNF223, ZNF224, ZNF226, ZNF227,
ZNF229, ZNF23, ZNF230, ZNF232, ZNF233, ZNF234, ZNF235, ZNF236, ZNF239, ZNF24, ZNF248, ZNF25, ZNF250, ZNF251, ZNF254, ZNF256, ZNF26, ZNF260, ZNF263, ZNF264, ZNF266, ZNF267, ZNF268, ZNF273, ZNF274,
ZNF275, ZNF276, ZNF277, ZNF28, ZNF280A, ZNF280B, ZNF280C, ZNF280D, ZNF281, ZNF282, ZNF283, ZNF284, ZNF285, ZNF286A, ZNF286B, ZNF292, ZNF296, ZNF3, ZNF30, ZNF300, ZNF302, ZNF304, ZNF316, ZNF317, ZNF318,
ZNF319, ZNF320, ZNF321P, ZNF322, ZNF324, ZNF324B, ZNF326, ZNF329, ZNF331, ZNF333, ZNF335, ZNF337, ZNF33A, ZNF33B, ZNF34, ZNF341, ZNF343, ZNF345, ZNF346, ZNF347, ZNF35, ZNF350, ZNF354A, ZNF354B, ZNF354C,
ZNF358, ZNF362, ZNF365, ZNF367, ZNF37A, ZNF382, ZNF384, ZNF385A, ZNF385C, ZNF391, ZNF394, ZNF395, ZNF396, ZNF397, ZNF398, ZNF404, ZNF407, ZNF408, ZNF41, ZNF410, ZNF414, ZNF415, ZNF417, ZNF419, ZNF423,
ZNF425, ZNF426, ZNF428, ZNF43, ZNF432, ZNF433, ZNF436, ZNF438, ZNF439, ZNF44, ZNF440, ZNF441, ZNF442, ZNF443, ZNF444, ZNF445, ZNF446, ZNF449, ZNF45, ZNF451, ZNF454, ZNF460, ZNF461, ZNF462, ZNF467,
ZNF468, ZNF470, ZNF471, ZNF473, ZNF48, ZNF480, ZNF484, ZNF487, ZNF488, ZNF490, ZNF491, ZNF496, ZNF497, ZNF500, ZNF501, ZNF502, ZNF503, ZNF506, ZNF507, ZNF510, ZNF511, ZNF511-PRAP1, ZNF512, ZNF512B, ZNF513,
ZNF514, ZNF516, ZNF517, ZNF518A, ZNF518B, ZNF519, ZNF521, ZNF524, ZNF525, ZNF526, ZNF527, ZNF528, ZNF529, ZNF530, ZNF536, ZNF540, ZNF543, ZNF547, ZNF548, ZNF549, ZNF550, ZNF552, ZNF554, ZNF555, ZNF557,
ZNF558, ZNF560, ZNF561, ZNF562, ZNF563, ZNF564, ZNF565, ZNF566, ZNF567, ZNF569, ZNF57, ZNF570, ZNF571, ZNF572, ZNF573, ZNF574, ZNF575, ZNF576, ZNF578, ZNF579, ZNF580, ZNF581, ZNF582, ZNF584, ZNF585A,
ZNF585B, ZNF587, ZNF587B, ZNF589, ZNF592, ZNF593, ZNF594, ZNF596, ZNF597, ZNF598, ZNF599, ZNF600, ZNF607, ZNF608, ZNF609, ZNF610, ZNF611, ZNF613, ZNF615, ZNF616, ZNF618, ZNF619, ZNF620, ZNF621, ZNF622,
ZNF623, ZNF624, ZNF625, ZNF625-ZNF20, ZNF627, ZNF628, ZNF629, ZNF630, ZNF638, ZNF639, ZNF641, ZNF644, ZNF646, ZNF652, ZNF653, ZNF654, ZNF655, ZNF658, ZNF660, ZNF664, ZNF665, ZNF667, ZNF668, ZNF669, ZNF670,
ZNF670-ZNF695, ZNF672, ZNF674, ZNF675, ZNF677, ZNF678, ZNF680, ZNF682, ZNF684, ZNF687, ZNF688, ZNF689, ZNF69, ZNF691, ZNF692, ZNF696, ZNF697, ZNF699, ZNF7, ZNF70, ZNF700, ZNF701, ZNF703, ZNF704, ZNF706,
ZNF707, ZNF708, ZNF709, ZNF71, ZNF710, ZNF711, ZNF717, ZNF721, ZNF724, ZNF726, ZNF730, ZNF736, ZNF74, ZNF740, ZNF746, ZNF747, ZNF749, ZNF75A, ZNF75D, ZNF76, ZNF761, ZNF763, ZNF764, ZNF765, ZNF766,
ZNF768, ZNF77, ZNF770, ZNF771, ZNF773, ZNF774, ZNF775, ZNF778, ZNF780A, ZNF781, ZNF782, ZNF783, ZNF784, ZNF785, ZNF786, ZNF787, ZNF788P, ZNF789, ZNF79, ZNF790, ZNF791, ZNF792, ZNF793, ZNF799, ZNF8,
ZNF800, ZNF804A, ZNF805, ZNF808, ZNF81, ZNF813, ZNF816, ZNF821, ZNF823, ZNF827, ZNF829, ZNF83, ZNF835, ZNF836, ZNF837, ZNF839, ZNF84, ZNF841, ZNF843, ZNF844, ZNF845, ZNF846, ZNF850, ZNF852, ZNF853,
ZNF860, ZNF862, ZNF865, ZNF875, ZNF878, ZNF879, ZNF880, ZNF888, ZNF891, ZNF91, ZNF92, ZNF93, ZNF98, ZNFX1, ZNG1A, ZNG1B, ZNG1C, ZNG1E, ZNHIT1, ZNHIT2, ZNHIT3, ZNHIT6, ZNRD2, ZNRF1, ZNRF2,
ZNRF3, ZNRF4, ZP3, ZPR1, ZRANB2, ZRANB3, ZRSR2, ZSCAN1, ZSCAN10, ZSCAN12, ZSCAN16, ZSCAN18, ZSCAN2, ZSCAN20, ZSCAN21, ZSCAN22, ZSCAN23, ZSCAN25, ZSCAN26, ZSCAN29, ZSCAN30, ZSCAN31, ZSCAN32, ZSCAN5A, ZSCAN9,
ZSWIM2, ZSWIM3, ZSWIM4, ZSWIM6, ZSWIM7, ZSWIM8, ZSWIM9, ZW10, ZWILCH, ZWINT, ZXDB, ZXDC, ZYG11A, ZYG11B, ZYX, ZZEF1, ZZZ3
